# PERK-mediated unfolded protein response

Organism: Bos taurus
Source: Gene Ontology annotations
Aspect: biological process
Evidence codes: IEA electronic annotation; ISS sequence or structural similarity

The series of molecular signals mediated by the endoplasmic reticulum membrane stress sensor PERK (PKR-like ER kinase). Begins with activation of PERK in response to endoplasmic reticulum (ER) stress and ends with regulation of a downstream cellular process, e.g. transcription. The main substrate of PERK is the translation initiation factor eIF2alpha. Serine-phosphorylation of eIF2alpha by PERK inactivates eIF2alpha and inhibits general protein translation. In addition, eIF2alpha phosphorylation preferentially increases the translation of selective mRNAs such as ATF4 (activating transcription factor 4), which up regulates a subset of UPR genes required to restore folding capacity.

Genes annotated directly (6):
- ATF4 (activating transcription factor 4): involved in, ISS
- EIF2AK3 (eukaryotic translation initiation factor 2 alpha kinase 3): involved in, IEA
- EIF2S1 (eukaryotic translation initiation factor 2 subunit alpha): involved in, ISS; IEA
- NFE2L2 (NFE2 like bZIP transcription factor 2): involved in, IEA
- QRICH1 (glutamine rich 1): involved in, ISS; IEA
- RPAP2 (RNA polymerase II associated protein 2): involved in, ISS

Identifier: GO:0036499
Synonyms: endoplasmic reticulum unfolded protein response; PERK signaling; PERK branch of UPR; PKR-like ER kinase signal transduction; UPR signaling by PERK stress sensor
Parent terms: is a ER-nucleus signaling pathway; is a endoplasmic reticulum unfolded protein response; is a integrated stress response signaling
